Gene list: Alport Syndrome
Species: Homo sapiens
Database: Harmonizome dataset DisGeNET Gene-Disease Associations
Description: A monogenic disease that is characterized by glomerulonephritis, endstage kidney disease, and hearing loss. (Human Disease Ontology, DOID_10983)
Link: https://www.disgenet.org/browser/0/1/0/C1567741
Set type: disease
Association: gene-disease associations curated from genetic association studies
Measurement: genetic association by data aggregation from genome-wide association and other genetic association studies

Genes (50):
- INF2 (inverted formin 2)
- ACE (angiotensin I converting enzyme)
- COL4A5 (collagen type IV alpha 5 chain)
- PAX2 (paired box 2)
- TGFB1 (transforming growth factor beta 1)
- LRPAP1 (LDL receptor related protein associated protein 1)
- EGF (epidermal growth factor)
- LAMA5 (laminin subunit alpha 5)
- TRPC6 (transient receptor potential cation channel subfamily C member 6)
- VHL (von Hippel-Lindau tumor suppressor)
- FCGRT (Fc gamma receptor and transporter)
- ZEB1 (zinc finger E-box binding homeobox 1)
- ACSL4 (acyl-CoA synthetase long chain family member 4)
- COQ2 (coenzyme Q2, polyprenyltransferase)
- RHOV (ras homolog family member V)
- MKI67 (marker of proliferation Ki-67)
- TG (thyroglobulin)
- MITF (melanocyte inducing transcription factor)
- HLA-DRB1 (major histocompatibility complex, class II, DR beta 1)
- EGFR (epidermal growth factor receptor)
- MIB1 (MIB E3 ubiquitin protein ligase 1)
- CLCN5 (Cl-/H+ antiporter 5)
- ACVR2A (activin A receptor type 2A)
- B3GAT1 (beta-1,3-glucuronyltransferase 1)
- ACE2 (angiotensin converting enzyme 2)
- SOSTDC1 (sclerostin domain containing 1)
- CFHR5 (complement factor H related 5)
- AGT (angiotensinogen)
- CFH (complement factor H)
- COQ8B (coenzyme Q8B)
- MPV17 (mitochondrial inner membrane protein MPV17)
- IGBP1 (immunoglobulin binding protein 1)
- COL4A6 (collagen type IV alpha 6 chain)
- COL4A3 (collagen type IV alpha 3 chain)
- MMP3 (matrix metallopeptidase 3)
- REN (renin)
- DDR1 (discoidin domain receptor tyrosine kinase 1)
- PIEZO1 (piezo type mechanosensitive ion channel component 1 (Er blood group))
- CYP24A1 (cytochrome P450 family 24 subfamily A member 1)
- ZNF185 (zinc finger protein 185 with LIM domain)
- AMMECR1 (AMMECR nuclear protein 1)
- CHP1 (calcineurin like EF-hand protein 1)
- MMP9 (matrix metallopeptidase 9)
- NPHP1 (nephrocystin 1)
- MYH9 (myosin heavy chain 9)
- PAX3 (paired box 3)
- LOXL2 (lysyl oxidase like 2)
- COL4A4 (collagen type IV alpha 4 chain)
- CASR (calcium sensing receptor)
- STAT3 (signal transducer and activator of transcription 3)
